Organism: Homo sapiens
Source: Enrichr library Rare Diseases AutoRIF ARCHS4 Predictions
Set type: genes associated with a disease
Resource: https://amp.pharm.mssm.edu/geneshot/

Genes (200):
KCNT1 IQSEC3 GAS7 ZNF365 KIF1A RP5-1187M17.10 TEF RPH3A GABRA1 APBA1 KCNC1 SLC12A5 ATP6V0A1 KCNJ4 SNPH NYAP1 ARNT2 FAM163B SV2A KCNH3 NDRG2 ADAM11 DOCK3 ATP2B2 OLFM1
RIMS3 BRSK1 TMOD2 CLIP3 MAPT CDK5R2 RASGRF1 SLC6A17 RBFOX3 GABBR1 PPP3R1 APLP1 FAIM2 RAB3A GDI1 SLC25A23 PKD1 ASPNAT TMEM59L NPTXR NCS1 STX1A CADM3 SV2B DLG2
PIANP KCNS1 SCD5 ATP1A3 CCK KCNJ10 CALM1 MCF2L ATP1B2 LYNX1 NAPB CAMKK2 NRXN2 VAMP2 SEPTIN5 JPH4 SCN2A CPLX1 MAPRE3 CLSTN3 CHD5 KIF1B DIRAS1 SYN1 PNMA8B
GNAO1 CABP1 ADGRB2 STXBP1 KIF5A SYNGR1 ADAM22 SYT11 ADCY1 SEPTIN3 SCN2B KCNA2 CASKIN1 TMEM130 NFASC PPFIA4 SPTBN4 GALNT17 UNC5A NGEF KNDC1 LONRF2 ABCA2 PRRT2 SYT1
SLC17A7 DLGAP1 DNAJC6 PAQR6 ARHGEF4 KCNJ9 SCAMP5 ATP9A JPH3 VSNL1 SYN2 SPTAN1 CAMK2N1 TUBB4A YWHAH CALM3 LGI3 PDZD4 HPCA SNAP25 CEND1 RAPGEF4 TMEM151A THRA PACSIN1
SLC22A17 SLC8A2 HPCAL4 KIAA0513 TMEM151B PRKCE CPLX2 SYP SNCB PSD SULT4A1 MAPK8IP2 AK5 LMTK3 STX1B GPRC5B AGAP2 CAMK2B PCDHGC5 CHRM1 PEX5L PPP2R2C RAB6B MAPK8IP1 CADM2
CPNE6 KIF3C PREPL ATP1A2 TSPAN7 HCN2 GRIN2A GABBR2 SEPTIN4 MAP1A RAP1GAP DNAJB2 BSN DNM1 CA11 SNAP91 RUNDC3A STMN3 B3GAT1 MAP3K10 NCDN DLG4 PRKAR1B GRIN1 UNC13A
DIRAS2 FAM131B MTURN PLEKHB1 RBFOX1 NRGN GABRD FBXL16 HAPLN4 SLC6A7 TPPP KCNQ2 IDS CHN1 SLC6A1 CAMK2A SRCIN1 NDRG4 ATP2B3 SLC1A2 APBB1 CNTNAP1 EPB41L1 PHYHIP PHF24

Gene set: Genetic reflex epilepsy
